# TELMISARTAN

Organism: Homo sapiens
Source: DGIdb

Targets (10):
- ABCG2 (ATP binding cassette subfamily G member 2 (JR blood group)): PharmGKB
- AGTR1 (angiotensin II receptor type 1): inhibitor; ChEMBL, GuideToPharmacology, TEND, TTD, TdgClinicalTrial
- EHMT2 (euchromatic histone lysine methyltransferase 2): DTC
- GNB3 (G protein subunit beta 3): PharmGKB
- HSD17B10 (hydroxysteroid 17-beta dehydrogenase 10): DTC
- NFE2L2 (NFE2 like bZIP transcription factor 2): DTC
- NPSR1 (neuropeptide S receptor 1): DTC
- SLCO1B3 (solute carrier organic anion transporter family member 1B3): PharmGKB
- UGT1A3 (UDP glucuronosyltransferase family 1 member A3): PharmGKB
- USP1 (ubiquitin specific peptidase 1): DTC
